Gene set: HDAC6 (part 2 of 4)
Species: Homo sapiens
Database: Harmonizome dataset ENCODE Transcription Factor Targets
Description: histone deacetylase 6. Histones play a critical role in transcriptional regulation, cell cycle progression, and developmental events. Histone acetylation/deacetylation alters chromosome structure and affects transcription factor access to DNA. The protein encoded by this gene belongs to class II of the histone deacetylase/acuc/apha family. It contains an internal duplication of two catalytic domains which appear to function independently of each other. This protein possesses histone deacetylase activity and represses transcription. [provided by RefSeq, Jul 2008] (NCBI Entrez Gene Database, 10013)
Link: http://www.ncbi.nlm.nih.gov/gene/10013
Set type: transcription factor
Association: target gene-transcription factor associations by binding of transcription factor near transcription start site of gene
Measurement: transcription factor DNA-binding by ChIP-seq

Genes, continued:
DSN1, DSP, DSTN, DSTYK, DTD2, DTL, DTNB, DTNBP1, DTWD1, DTWD2, DTX1, DTX3, DTX3L, DTYMK, DUS1L, DUS2, DUS3L, DUS4L, DUSP1, DUSP11, DUSP12, DUSP13B, DUSP14, DUSP15, DUSP16,
DUSP19, DUSP21, DUSP26, DUSP28, DUSP29, DUSP3, DUSP4, DUSP5, DUSP6, DUSP7, DUSP8, DUSP9, DUT, DVL2, DVL3, DYNC1H1, DYNC1I1, DYNC1LI1, DYNC1LI2, DYNC2H1, DYNC2LI1, DYNLL1, DYNLL2, DYNLRB1, DYNLRB2,
DYNLT1, DYNLT2, DYNLT2B, DYNLT4, DYRK1A, DYRK1B, DYRK2, DYRK3, DYRK4, DYSF, DZANK1, DZIP1L, DZIP3, E2F1, E2F2, E2F3, E2F5, E2F6, E2F7, E2F8, E4F1, EAF1, EAPP, EARS2, EBAG9,
EBF1, EBF2, EBF4, EBP, EBPL, ECD, ECE1, ECH1, ECHDC1, ECHDC3, ECI1, ECI2, ECM1, ECPAS, ECRG4, EDA2R, EDAR, EDARADD, EDC3, EDC4, EDDM3A, EDEM1, EDEM2, EDEM3, EDF1,
EDN1, EDN3, EDNRA, EDRF1, EEA1, EED, EEF1A1, EEF1A2, EEF1AKMT1, EEF1AKMT2, EEF1B2, EEF1DP3, EEF1G, EEIG1, EEIG2, EEPD1, EFCAB11, EFCAB12, EFCAB13, EFCAB14, EFCAB6, EFCAB7, EFCC1, EFHB, EFHC1,
EFHD2, EFL1, EFNA2, EFNA3, EFNA5, EFNB1, EFNB2, EFR3A, EFR3B, EFTUD2, EGFEM1P, EGLN1, EGLN3, EGOT, EGR1, EGR2, EGR3, EGR4, EHD2, EHD4, EHF, EHMT1, EI24, EID1, EID2,
EID2B, EID3, EIF1, EIF1AD, EIF1AX, EIF1AY, EIF1B, EIF2A, EIF2AK1, EIF2AK2, EIF2AK3, EIF2AK4, EIF2B1, EIF2B2, EIF2B3, EIF2B4, EIF2B5, EIF2D, EIF2S1, EIF2S2, EIF2S3, EIF3A, EIF3B, EIF3D, EIF3E,
EIF3F, EIF3G, EIF3I, EIF3J, EIF3K, EIF3M, EIF4A1, EIF4A2, EIF4A3, EIF4B, EIF4E, EIF4E1B, EIF4E2, EIF4EBP1, EIF4EBP3, EIF4ENIF1, EIF4G1, EIF4G2, EIF4G3, EIF4H, EIF5, EIF5A, EIF5A2, EIF5B, EIF6,
ELAC1, ELAC2, ELANE, ELAPOR2, ELAVL1, ELAVL3, ELF3, ELF4, ELF5, ELFN1, ELFN2, ELK1, ELK3, ELK4, ELL2, ELL3, ELMO1, ELMO2, ELMO3, ELMOD2, ELMOD3, ELN, ELOA, ELOB, ELOC,
ELOF1, ELOVL1, ELOVL6, ELOVL7, ELP1, ELP2, ELP3, ELP4, ELP5, ELP6, EMC1, EMC2, EMC4, EMC6, EMC7, EMC8, EMD, EME1, EMILIN1, EMILIN2, EMILIN3, EML2, EML3, EML4, EML5,
EMP2, EMP3, EMSY, EMX1, EMX2, EMX2OS, ENAM, ENC1, ENDOD1, ENG, ENHO, ENKD1, ENKUR, ENO1, ENO1-AS1, ENO2, ENOPH1, ENOSF1, ENPEP, ENPP4, ENPP7, ENSA, ENTPD1, ENTPD2, ENTPD3,
ENTPD3-AS1, ENTPD4, ENTPD5, ENTPD6, ENTPD7, ENTR1, ENTREP1, ENTREP2, ENTREP3, ENY2, EOGT, EOLA1, EOLA2, EOMES, EP300, EP400P1, EPB41, EPB41L1, EPB41L4A, EPB41L4A-AS1, EPB41L5, EPB42, EPC1, EPC2, EPCAM,
EPCIP-AS1, EPHA1, EPHA2, EPHA5, EPHA8, EPHB1, EPHB4, EPHX1, EPHX2, EPHX3, EPM2A, EPM2AIP1, EPN1, EPOR, EPRS1, EPS15, EPS8L2, EPS8L3, ERAL1, ERAP1, ERAP2, ERBB2, ERBB3, ERBIN, ERC1,
ERCC1, ERCC4, ERCC5, ERCC6, ERCC6L, ERCC6L2, ERCC6L2-AS1, ERCC8, EREG, ERG, ERGIC1, ERGIC2, ERGIC3, ERH, ERI1, ERI2, ERI3, ERICH1, ERICH6B, ERLEC1, ERLIN1, ERLIN2, ERMARD, ERMN, ERMP1,
ERN1, ERO1A, ERP29, ERP44, ERRFI1, ERVFRD-1, ESAM, ESCO1, ESCO2, ESF1, ESPL1, ESPNL, ESR2, ESRP1, ESRP2, ESRRG, ESYT1, ESYT2, ETF1, ETFA, ETFB, ETFDH, ETHE1, ETNK1, ETNK2,
ETS2, ETV1, ETV2, ETV3, ETV4, ETV5, ETV6, ETV7, EVA1B, EVA1C, EVC2, EVI5L, EWSR1, EXD1, EXD2, EXD3, EXO1, EXOC1, EXOC3L1, EXOC3L2, EXOC4, EXOC5, EXOC7, EXOC8, EXOSC10,
EXOSC2, EXOSC3, EXOSC4, EXOSC5, EXOSC6, EXOSC8, EXOSC9, EXPH5, EXT1, EXT2, EXTL2, EYA1, EYA3, EYA4, EZR, F10, F11R, F13B, F2R, F2RL1, F2RL3, F8, FA2H, FAAH, FAAP100,
FAAP20, FAAP24, FABP1, FABP3, FABP5, FABP5P3, FADD, FADS1, FADS2, FADS3, FAF1, FAF2, FAH, FAHD1, FAHD2A, FAIM2, FAM107B, FAM110A, FAM110D, FAM111A, FAM114A2, FAM117A, FAM120A, FAM120AOS, FAM120B,
FAM124A, FAM131A, FAM133B, FAM135A, FAM13B, FAM13C, FAM149A, FAM149B1, FAM151A, FAM151B, FAM156A, FAM161A, FAM161B, FAM162A, FAM167A, FAM167B, FAM168A, FAM168B, FAM169BP, FAM170B, FAM171A2, FAM171B, FAM174B, FAM174C, FAM177A1,
FAM181B, FAM184B, FAM186B, FAM193B, FAM199X, FAM201A, FAM20A, FAM20C, FAM216A, FAM218A, FAM219A, FAM220A, FAM221B, FAM222A, FAM222B, FAM227B, FAM229B, FAM234A, FAM241A, FAM241B, FAM24B, FAM24B-CUZD1, FAM30A, FAM3A, FAM3B,
FAM43A, FAM43B, FAM47E, FAM50A, FAM53B, FAM53C, FAM76A, FAM76B, FAM81A, FAM86FP, FAM89A, FAM89B, FAM8A1, FAM91A1, FAM99A, FAN1, FANCA, FANCB, FANCC, FANCD2, FANCE, FANCF, FANCG, FANCI, FANCM,
FANK1, FARP1, FARS2, FARSA, FAS, FASN, FASTKD1, FASTKD3, FASTKD4, FASTKD5, FAT1, FAT2, FAT4, FAU, FAXC, FAXDC2, FBF1, FBH1, FBL, FBLL1, FBLN1, FBLN2, FBN1, FBN2, FBN3,
FBP1, FBP2, FBXL12, FBXL13, FBXL14, FBXL15, FBXL16, FBXL17, FBXL18, FBXL19, FBXL19-AS1, FBXL20, FBXL21P, FBXL22, FBXL3, FBXL4, FBXL5, FBXL6, FBXL7, FBXL9P, FBXO10, FBXO11, FBXO15, FBXO17, FBXO21,
FBXO22, FBXO24, FBXO27, FBXO28, FBXO3, FBXO30, FBXO31, FBXO32, FBXO33, FBXO34, FBXO36, FBXO38, FBXO4, FBXO41, FBXO42, FBXO45, FBXO46, FBXO48, FBXO5, FBXO6, FBXO7, FBXO8, FBXO9, FBXW11, FBXW2,
FBXW4, FBXW5, FBXW7, FBXW9, FCAMR, FCER1G, FCF1, FCGR3B, FCHO1, FCHO2, FCHSD1, FCMR, FCN3, FCRL4, FCRLA, FCRLB, FDPS, FDX1, FDX2, FDXACB1, FDXR, FECH, FEM1A, FEM1B, FEM1C,
FEN1, FER, FER1L6-AS1, FERMT2, FERMT3, FETUB, FEZ2, FEZF1, FEZF2, FFAR2, FFAR4, FGD1, FGD3, FGD4, FGD5, FGD6, FGF1, FGF11, FGF13, FGF18, FGF19, FGF2, FGF22, FGF3, FGF4,
FGF5, FGF6, FGF8, FGF9, FGFBP2, FGFBP3, FGFR1, FGFR1OP2, FGFR3, FGFR4, FGFRL1, FGGY, FGR, FHAD1, FHIP1A, FHIP1B, FHIT, FHL1, FHOD1, FHOD3, FIBP, FICD, FIG4, FIGN, FIGNL1,
FIMP1, FIP1L1, FIRRM, FIS1, FIZ1, FJX1, FKBP10, FKBP11, FKBP14, FKBP15, FKBP1A, FKBP1A-SDCBP2, FKBP3, FKBP5, FKBP8, FKBP9, FKRP, FKSG29, FKTN, FLAD1, FLI1, FLII, FLJ13224, FLJ16779, FLJ21408,
FLJ23867, FLJ30679, FLJ36000, FLJ37035, FLJ40194, FLJ41941, FLJ42102, FLJ42351, FLJ44511, FLJ45079, FLNB, FLOT2, FLRT1, FLT1, FLT3, FLT3LG, FLVCR1, FLVCR1-DT, FLVCR2, FLYWCH1, FLYWCH2, FMC1, FMN2, FMNL1, FMNL2,
FMNL3, FMO4, FMO5, FMOD, FMR1, FN3K, FN3KRP, FNBP1, FNBP1L, FNBP4, FNDC11, FNDC3A, FNDC4, FNDC5, FNIP1, FNIP2, FNTA, FNTB, FOS, FOSB, FOSL1, FOSL2, FOXA3, FOXB2, FOXC2,
FOXD1, FOXD3, FOXE1, FOXF1, FOXJ1, FOXJ2, FOXJ3, FOXK1, FOXK2, FOXL1, FOXL2, FOXL2NB, FOXN2, FOXN3, FOXN4, FOXO1, FOXO3, FOXP1, FOXP2, FOXP4, FOXQ1, FOXRED2, FPGS, FRA10AC1, FRAS1,
FRAT1, FRAT2, FREM2, FREM3, FREY1, FRG1, FRG1BP, FRMD1, FRMD5, FRMD6, FRMD6-AS1, FRMD8, FRRS1L, FRS3, FRY, FRYL, FRZB, FSAF1, FSCN1, FSCN2, FSCN3, FSD1, FSD1L, FSD2, FSIP1,
FST, FSTL3, FTCD, FTCDNL1, FTH1, FTL, FTO, FTSJ3, FTX, FUBP1, FUBP3, FUCA2, FUNDC2, FUS, FUT2BP, FUT3, FUT4, FUT5, FUT8, FUT9, FUZ, FXN, FXR2, FXYD5, FXYD6,
FXYD6-FXYD2, FXYD7, FYB1, FYN, FYRD1, FYTTD1, FZD1, FZD10, FZD2, FZD3, FZD4, FZD5, FZD8, FZD9, FZR1, G0S2, G2E3, G3BP1, G3BP2, G6PC3, GAA, GAB1, GAB2, GAB3, GABARAP,
GABARAPL3, GABPA, GABPB1, GABPB1-IT1, GABPB2, GABRA3, GABRA5, GABRA6, GABRD, GABRE, GABRG3, GAD1, GAD2, GADD45A, GADD45B, GADD45G, GADD45GIP1, GAL, GAL3ST1, GAL3ST3, GAL3ST4, GALC, GALE, GALK1, GALK2,
GALM, GALNS, GALNT1, GALNT10, GALNT11, GALNT12, GALNT13, GALNT14, GALNT15, GALNT16, GALNT18, GALNT4, GALNT5, GALNT6, GALNT7, GALNT9, GALR1, GALR2, GAN, GANAB, GANC, GAPDH, GAPDHS, GAPVD1, GAR1,
GAREM1, GAREM2, GARIN2, GARRE1, GARS1, GART, GAS2L3, GAS6, GAST, GATA4, GATA5, GATA6, GATAD1, GATAD2A, GATB, GATC, GATD1, GBA1, GBA2, GBE1, GBX1, GBX2, GCAT, GCC2, GCFC2,
GCH1, GCHFR, GCKR, GCLC, GCLM, GCM2, GCN1, GCOM1, GCSH, GDAP1L1, GDAP2, GDE1, GDF1, GDF10, GDF11, GDF15, GDF2, GDF6, GDF9, GDI1, GDPD1, GDPD2, GDPD3, GDPD4, GDPD5,
GEMIN2, GEMIN5, GEMIN6, GEMIN7, GEMIN8, GEMIN8P4, GEN1, GET3, GET4, GFER, GFI1, GFM1, GFM2, GFOD1, GFOD2, GFPT1, GFRA1, GFRA3, GFRA4, GGA1, GGA2, GGA3, GGACT, GGCT, GGCX,
GGH, GGN, GGNBP2, GGPS1, GGT6, GGT7, GGTA1P, GH1, GHDC, GHR, GHRH, GHSR, GID4, GID8, GIMAP1, GIMAP1-GIMAP5, GIMAP2, GIMAP4, GIMAP5, GIN1, GINM1, GINS1, GINS2, GINS3, GINS4,
GIP, GIPC1, GIPR, GIT1, GIT2, GJA3, GJA4, GJB1, GJB2, GJB3, GJB4, GJB5, GJB6, GJC1, GJC2, GJD2, GJD3, GK, GK2, GK5, GLA, GLB1L, GLB1L3, GLCCI1, GLCE,
GLDN, GLE1, GLG1, GLI1, GLI3, GLIPR1L2, GLIPR2, GLIS1, GLIS2, GLIS3, GLMN, GLO1, GLOD4, GLOD5, GLRA3, GLRA4, GLRX, GLRX2, GLRX5, GLS, GLS2, GLT8D1, GLTP, GLTPD2, GLUD1,
GLUL, GLYATL1, GLYCAM1, GLYR1, GMCL1, GMEB1, GMEB2, GMFB, GMIP, GMNN, GMPPA, GMPPB, GMPR, GMPS, GNA13, GNAO1, GNAQ, GNAS, GNAS-AS1, GNAT1, GNB1, GNB1L, GNB2, GNB3, GNB4,
GNG10, GNG12, GNG3, GNG4, GNG5, GNG8, GNL2, GNL3L, GNMT, GNPAT, GNPDA1, GNPDA2, GNPNAT1, GNPTG, GNRH2, GNRHR2, GNS, GOLGA1, GOLGA2, GOLGA4, GOLGA5, GOLGA8A, GOLGA8B, GOLGB1, GOLIM4,
GOLM1, GOLM2, GOLPH3, GON4L, GON7, GOPC, GORAB, GORASP1, GOSR1, GOSR2, GOT1, GOT1L1, GP6, GPAA1, GPALPP1, GPAM, GPAT3, GPAT4, GPATCH1, GPATCH11, GPATCH2L, GPATCH3, GPATCH4, GPATCH8, GPBP1,
GPBP1L1, GPCPD1, GPD1, GPD1L, GPD2, GPHA2, GPHN, GPI, GPIHBP1, GPKOW, GPM6B, GPN1, GPN2, GPN3, GPNMB, GPR107, GPR108, GPR137B, GPR137C, GPR139, GPR143, GPR148, GPR149, GPR15, GPR151,
GPR153, GPR155, GPR157, GPR160, GPR161, GPR162, GPR174, GPR176, GPR180, GPR20, GPR21, GPR22, GPR25, GPR26, GPR3, GPR37, GPR37L1, GPR4, GPR45, GPR52, GPR6, GPR61, GPR63, GPR68, GPR83,
GPR85, GPRASP2, GPRASP3, GPRC5A, GPRC5C, GPRIN1, GPRIN2, GPS1, GPS2, GPSM1, GPSM2, GPT2, GPX2, GPX4, GPX6, GPX7, GRAMD1A, GRAMD1C, GRAMD2A, GRAMD4, GRB2, GRB7, GRHL2, GRHPR, GRIK1,
GRIK3, GRIN1, GRIN2A, GRIN2D, GRIN3A, GRIPAP1, GRK1, GRK2, GRK3, GRK4, GRK6, GRM1, GRM2, GRM3, GRM4, GRM6, GRM7, GRM8, GRN, GRP, GRPEL1, GRPEL2, GRSF1, GRTP1, GRWD1,
GRXCR2, GSC, GSDMD, GSE1, GSG1L, GSK3A, GSK3B, GSN, GSPT1, GSR, GSTA4, GSTCD, GSTK1, GSTM2P1, GSTM4, GSTO1, GSTO2, GSTP1, GSTT1, GSTZ1, GSX1, GSX2, GTF2A1, GTF2A2, GTF2B,
GTF2E2, GTF2F1, GTF2F2, GTF2H1, GTF2H3, GTF2H5, GTF2I, GTF3A, GTF3C1, GTF3C2, GTF3C3, GTF3C4, GTF3C5, GTF3C6, GTPBP10, GTPBP3, GTPBP4, GTPBP8, GTSE1, GTSE1-DT, GTSF1, GUCA1A, GUCA2A, GUCA2B, GUCD1,
GUCY1A1, GUCY1A2, GUCY1B2, GUF1, GUK1, GULP1, GXYLT1, GXYLT2, GYG1, GYG2P1, GYS1, GZMM, H1-0, H1-1, H1-10, H1-10-AS1, H1-2, H1-3, H1-4, H1-5, H1-6, H1-9P, H19, H2AC1, H2AC11,
H2AC12, H2AC14, H2AC15, H2AC16, H2AC17, H2AC18, H2AC19, H2AC20, H2AC21, H2AC25, H2AC4, H2AC6, H2AC7, H2AC8, H2AX, H2AZ1, H2AZ2, H2BC1, H2BC10, H2BC11, H2BC12, H2BC14, H2BC15, H2BC17, H2BC20P,
H2BC21, H2BC26, H2BC4, H2BC5, H2BC7, H2BC8, H2BC9, H3-3A, H3-3B, H3C1, H3C10, H3C11, H3C2, H3C4, H3C6, H3C7, H3C8, H3P6, H4C1, H4C11, H4C12, H4C13, H4C16, H4C2, H4C3,
H4C4, H4C5, H4C6, H4C7, H4C8, H4C9, H6PD, HABP4, HACD1, HACD2, HACD3, HACD4, HACE1, HACL1, HACL2, HADHA, HADHB, HAGH, HAGHL, HAMP, HAND1, HAP1, HAPLN2, HAPLN3, HAPSTR1,
HARBI1, HARS1, HARS2, HAS3, HASPIN, HAT1, HAUS2, HAUS4, HAUS5, HAUS6, HAUS7, HAUS8, HBA1, HBB, HBBP1, HBD, HBE1, HBEGF, HBG1, HBG2, HBM, HBP1, HBQ1, HBS1L, HCCS,
HCFC2, HCG11, HCG18, HCG25, HCG26, HCK, HCN2, HCRT, HCST, HDAC10, HDAC11, HDAC2, HDAC3, HDAC4, HDAC5, HDAC6, HDAC9, HDDC2, HDGF, HDGFL2, HDGFL3, HDHD2, HDHD3, HDHD5, HDHD5-AS1,
HDIP1, HDLBP, HEATR1, HEATR3, HEATR5A, HEATR5B, HEATR6, HECA, HECTD1, HECTD2, HECTD3, HECTD4, HECW2, HELQ, HELT, HELZ, HEMGN, HEMK1, HEMK2, HERC1, HERC3, HERC4, HERC5, HERC6, HERPUD1,
HERPUD2, HES3, HES4, HES5, HES6, HES7, HEXA, HEXA-AS1, HEXB, HEXD, HEXIM1, HEXIM2, HEY1, HEY2, HEYL, HFE, HFM1, HGFAC, HGSNAT, HHAT, HHATL, HHEX, HHIP, HHIPL1, HIBADH,
HID1, HIF1A, HIGD1A, HIGD2A, HIGD2B, HIKESHI, HILPDA, HINFP, HINT1, HINT2, HIP1, HIPK3, HIRIP3, HIVEP1, HIVEP2, HK3, HKDC1, HLA-E, HLCS, HLTF, HM13, HMBOX1, HMBS, HMCES, HMCN1,
HMG20A, HMG20B, HMGA1, HMGA2, HMGB1, HMGB2, HMGB4, HMGCL, HMGCR, HMGN1, HMGN2, HMGN3, HMGN4, HMGXB3, HMGXB4, HMMR, HMOX1, HMOX2, HMX3, HNF1B, HNMT, HNRNPA1, HNRNPA1L2, HNRNPA1P10, HNRNPA2B1,
HNRNPA3, HNRNPAB, HNRNPC, HNRNPD, HNRNPDL, HNRNPF, HNRNPH1, HNRNPH2, HNRNPH3, HNRNPK, HNRNPL, HNRNPLL, HNRNPM, HNRNPU, HNRNPUL1, HNRNPUL2, HNRNPUL2-BSCL2, HOATZ, HOGA1, HOMER1, HOMER2, HOMER3, HOOK2, HOOK3, HOPX,
HOTAIR, HOXB13, HOXB2, HOXB3, HOXB4, HOXB7, HOXB8, HOXC11, HOXD3, HOXD4, HOXD8, HOXD9, HP1BP3, HPCAL4, HPD, HPDL, HPGD, HPR, HPS1, HPS3, HPS4, HPS5, HPS6, HPSE, HPVC1,
HPX, HR, HRC, HRG, HRH1, HRH2, HRH3, HRK, HS1BP3, HS2ST1, HS3ST1, HS3ST2, HS3ST3A1, HS3ST3B1, HS3ST6, HS6ST1, HS6ST3, HSCB, HSD11B1L, HSD11B2, HSD17B11, HSD17B14, HSD17B2, HSD17B4, HSD3B1,
HSDL2, HSF1, HSH2D, HSP90AA1, HSP90AB1, HSP90B1, HSP90B3P, HSPA12A, HSPA12B, HSPA13, HSPA14, HSPA1L, HSPA4, HSPA4L, HSPA5, HSPA8, HSPA9, HSPB1, HSPB2, HSPB2-C11orf52, HSPB3, HSPB6, HSPB7, HSPB9, HSPBAP1,
HSPBP1, HSPD1, HSPE1, HSPE1-MOB4, HSPG2, HSPH1, HTATIP2, HTATSF1, HTR1A, HTR1B, HTR2C, HTR3A, HTR3D, HTR5A, HTR6, HTR7, HTRA2, HTT, HTT-AS, HULC, HUNK, HUS1, HUWE1, HVCN1, HYCC1,
HYCC2, HYKK, HYMAI, HYOU1, HYPK, IAH1, IARS1, IARS2, IBA57, IBTK, ICA1, ICA1L, ICAM1, ICAM2, ICAM3, ICAM4, ICAM5, ICE1, ICE2, ICOSLG, ID1, ID4, IDE, IDH1, IDH2,
IDH3A, IDH3B, IDH3G, IDI1, IDI2-AS1, IDNK, IDS, IDUA, IER2, IER3IP1, IER5L, IFFO2, IFI27, IFI27L1, IFI30, IFI6, IFIH1, IFITM1, IFITM2, IFITM3, IFITM5, IFNAR1, IFNAR2, IFNGR1, IFNGR2,
IFRD1, IFT122, IFT140, IFT172, IFT20, IFT25, IFT43, IFT46, IFT52, IFT74, IFT80, IFT88, IFTAP, IGBP1, IGDCC3, IGDCC4, IGF2BP1, IGF2BP2, IGF2BP3, IGF2R, IGFBP1, IGFBP3, IGFBP4, IGFBP5, IGFBP6,
IGFBP7, IGFL1, IGFLR1, IGHMBP2, IGIP, IGLL1, IGSF10, IGSF3, IGSF8, IK, IKBIP, IKBKG, IKZF1, IKZF4, IKZF5, IL10, IL10RB, IL11, IL11RA, IL12A, IL13, IL15RA, IL16, IL17C, IL17D,
IL17RA, IL17RD, IL17RE, IL1A, IL1RAP, IL1RAPL2, IL1RN, IL20, IL20RA, IL21R, IL23A, IL25, IL27RA, IL32, IL34, IL36G, IL4, IL4I1, IL4R, IL5, IL5RA, IL6, IL6R, IL9R, ILDR1,
ILF2, ILF3, ILKAP, ILRUN, IMMP1L, IMMP2L, IMMT, IMP3, IMP4, IMPA1, IMPACT, IMPDH1, IMPDH2, INAFM1, INAVA, INCA1, INCENP, INF2, ING1, ING2, ING3, ING4, INHA, INHBE, INIP,
INKA2, INMT, INMT-MINDY4, INO80, INO80B, INO80B-WBP1, INO80C, INO80E, INPP4A, INPP5B, INPP5D, INPP5F, INPP5J, INPP5K, INPPL1, INSIG2, INSM2, INSR, INTS10, INTS11, INTS12, INTS13, INTS15, INTS2, INTS3,
INTS4, INTS5, INTS6, INTS6L, INTS7, INTS8, INTS9, INVS, IP6K1, IP6K2, IP6K3, IPMK, IPO13, IPO4, IPO7, IPO8, IPPK, IQCF3, IQCF4P, IQCH, IQCK, IQGAP1, IQGAP2, IQSEC1, IQUB,
IRAG1-AS1, IRAK1, IRAK4, IREB2, IRF1, IRF2, IRF2BP1, IRF2BP2, IRF3, IRF7, IRF8, IRGC, IRGM, IRGQ, IRS2, IRS4, IRX3, IRX4, IRX5, IRX6, ISCA1, ISCA2, ISCU, ISG15, ISG20,
ISL1, ISL2, ISLR2, ISM2, ISOC1, ISOC2, IST1, ISY1, ISY1-RAB43, ISYNA1, ITFG1, ITFG2, ITGA2, ITGA2B, ITGA3, ITGA4, ITGA5, ITGA6, ITGA9, ITGAM, ITGAV, ITGAX, ITGB1, ITGB1BP1, ITGB3,
ITGB3BP, ITGB4, ITGB5, ITGB8, ITIH1, ITIH3, ITLN2, ITM2B, ITPA, ITPKA, ITPKC, ITPR1, ITPR2, ITPR3, ITPRIPL2, ITSN1, ITSN2, IVNS1ABP, IWS1, IZUMO1, IZUMO1R, IZUMO4, JADE1, JADE3, JAG1,
JAGN1, JAK1, JAK2, JAKMIP3, JAM2, JARID2, JDP2, JKAMP, JMJD1C, JMJD4, JMJD6, JMJD7, JMJD7-PLA2G4B, JMJD8, JMY, JOSD1, JOSD2, JPH1, JPH3, JPT1, JPX, JRK, JRKL, JTB, JUN,
JUNB, JUND, JUP, KAAG1, KANK1, KANK2, KANK4, KANSL2, KARS1, KAT2A, KAT2B, KAT6A, KAT6B, KAT8, KATNA1, KATNAL1, KATNB1, KATNBL1, KATNIP, KAZALD1, KBTBD11, KBTBD2, KBTBD3, KBTBD4, KBTBD6,
KBTBD7, KCNA1, KCNA3, KCNA5, KCNA6, KCNAB1, KCNAB2, KCNB2, KCNC3, KCNC4, KCND1, KCND2, KCNE1, KCNE2, KCNE3, KCNE5, KCNG1, KCNG3, KCNG4, KCNH1, KCNH4, KCNH6, KCNH8, KCNIP1, KCNJ12,
KCNJ14, KCNJ15, KCNJ2, KCNJ3, KCNJ4, KCNJ5-AS1, KCNJ6, KCNK1, KCNK13, KCNK15, KCNK3, KCNK4, KCNK5, KCNK6, KCNK7, KCNMA1, KCNMB1, KCNMB4, KCNN1, KCNN3, KCNN4, KCNQ1, KCNQ1DN, KCNQ1OT1, KCNQ2,
KCNQ3, KCNQ4, KCNQ5, KCNS3, KCTD1, KCTD10, KCTD11, KCTD12, KCTD13, KCTD14, KCTD15, KCTD16, KCTD18, KCTD19, KCTD2, KCTD20, KCTD21, KCTD3, KCTD5, KCTD7, KCTD9, KDELR1, KDELR3, KDF1, KDM1A,
KDM1B, KDM2B, KDM3A, KDM3B, KDM4A, KDM4B, KDM4C, KDM4D, KDM4E, KDM5A, KDM5B, KDM6A, KDM7A, KDR, KDSR, KEAP1, KEL, KERA, KGD4, KHDC1, KHDC4, KHDRBS3, KHK, KHNYN, KIAA0319,
KIAA0513, KIAA0586, KIAA0753, KIAA0825, KIAA1143, KIAA1191, KIAA1217, KIAA1328, KIAA1549L, KIAA1586, KIAA1958, KIAA2013, KICS2, KIDINS220, KIF11, KIF12, KIF13A, KIF14, KIF15, KIF18A, KIF1A, KIF1B, KIF1C, KIF20A, KIF20B,
KIF21A, KIF22, KIF23, KIF24, KIF26B, KIF2A, KIF2C, KIF3A, KIF3C, KIF5A, KIF5B, KIF6, KIF7, KIF9, KIFAP3, KIFBP, KIFC3, KIN, KIRREL2, KISS1, KIT, KITLG, KLB, KLC1, KLC2,
KLC3, KLC4, KLF1, KLF10, KLF11, KLF13, KLF14, KLF16, KLF2, KLF4, KLF5, KLF6, KLF7, KLHDC1, KLHDC2, KLHDC4, KLHDC7A, KLHDC9, KLHL1, KLHL11, KLHL12, KLHL13, KLHL15, KLHL17, KLHL18,
KLHL2, KLHL20, KLHL21, KLHL22, KLHL23, KLHL24, KLHL25, KLHL26, KLHL27, KLHL28, KLHL3, KLHL30, KLHL32, KLHL38, KLHL40, KLHL41, KLHL42, KLHL5, KLHL6, KLHL7, KLHL8, KLHL9, KLK5, KLK6, KLK8,
KLLN, KMT2A, KMT2C, KMT2D, KMT2E, KMT5A, KMT5B, KMT5C, KNCN, KNDC1, KNL1, KNOP1, KNTC1, KPNA2, KPNA3, KPNA5, KPNB1, KRABD4, KRCC1, KREMEN1, KRI1, KRIT1, KRR1, KRT1, KRT13,
KRT18, KRT19, KRT3, KRT4, KRT40, KRT6A, KRT7, KRT73, KRT74, KRT77, KRT79, KRT8, KRT82, KRT83, KRT84, KRT85, KRT8P41, KRTAP10-1, KRTAP10-10, KRTAP10-11, KRTAP10-12, KRTAP10-2, KRTAP10-3, KRTAP10-4, KRTAP10-5,
KRTAP10-7, KRTAP10-8, KRTAP10-9, KRTAP12-1, KRTAP12-2, KRTAP12-4, KRTAP13-1, KRTAP13-4, KRTAP16-1, KRTAP19-5, KRTAP19-7, KRTAP20-2, KRTAP24-1, KRTAP27-1, KRTAP5-10, KRTAP5-4, KRTAP5-6, KRTAP6-1, KRTAP6-2, KRTAP6-3, KRTAP7-1, KRTAP9-2, KRTCAP2, KRTCAP3, KSR2,
KTI12, KTN1, KTN1-AS1, KXD1, KYAT1, KYAT3, L1CAM, L2HGDH, L3HYPDH, L3MBTL1, L3MBTL2, L3MBTL3, L3MBTL4, LACRT, LACTB, LACTB2, LAD1, LAG3, LAGE3, LAMA5, LAMB1, LAMB2, LAMB2P1, LAMB3, LAMC1,
LAMC3, LAMP1, LAMP2, LAMP3, LAMTOR1, LAMTOR2, LAMTOR3, LAMTOR4, LAMTOR5, LANCL2, LAP3, LAPTM4A, LAPTM4B, LARGE1, LARGE2, LARP1, LARP1B, LARP4, LARP6, LARP7, LARS1, LAS1L, LASP1, LATS1, LATS2,
LBH, LBP, LBR, LBX1, LCA5L, LCAT, LCK, LCLAT1, LCMT2, LCN1, LCN12, LCN15, LCN6, LCNL1, LCOR, LCORL, LCP1, LCP2, LCT, LCTL, LDAH, LDB1, LDHA, LDHAL6B, LDHB,
LDHD, LDLR, LDLRAD1, LDLRAD2, LDLRAD4, LDLRAP1, LEAP2, LEF1, LEFTY1, LEFTY2, LEKR1, LEMD3, LENEP, LENG1, LENG8, LENG9, LEO1, LEPR, LEPROT, LEPROTL1, LETM1, LETM2, LETMD1, LFNG, LGALS1,
LGALS12, LGALS17A, LGALS3, LGALS3BP, LGALS7, LGALS8-AS1, LGALSL, LGI3, LGI4, LGMN, LGR4, LHB, LHFPL2, LHFPL4, LHFPL6, LHPP, LHX1, LHX2, LHX4, LHX6, LHX9, LIAS, LIG1, LIG3, LILRA5,
LIMA1, LIMD1, LIMK1, LIMK2, LIMS1, LIMS2, LIN28A, LIN28B, LIN37, LIN52, LIN54, LIN7A, LIN7B, LIN7C, LIN9, LINC00092, LINC00111, LINC00112, LINC00160, LINC00184, LINC00200, LINC00222, LINC00226, LINC00239, LINC00254,
LINC00265, LINC00273, LINC00294, LINC00303, LINC00312, LINC00313, LINC00319, LINC00323, LINC00324, LINC00339, LINC00467, LINC00470, LINC00471, LINC00473, LINC00474, LINC00475, LINC00479, LINC00485, LINC00486, LINC00487, LINC00520, LINC00526, LINC00574, LINC00588, LINC00852,
LINC00862, LINC01011, LINC01465, LINC01547, LINC01548, LINC01618, LINC01816, LINC02145, LINC02694, LINC02716, LINC02817, LINC02870, LINC02875, LINC02897, LINC02901, LINC02913, LINC02914, LINC03040, LINC03042, LINGO1, LINGO3, LINS1, LIPC, LIPT1, LIPT2,
LIX1L, LKAAEAR1, LLGL2, LLPH, LMAN1, LMAN2, LMAN2L, LMBR1L, LMBRD1, LMCD1, LMF1, LMF2, LMLN, LMNA, LMNB1, LMNB2, LMO1, LMO2, LMO4, LMOD1, LMTK3, LMX1A, LNP1, LNPEP, LNPK,
LNX1, LNX2, LOC100128076, LOC100128164, LOC100128361, LOC100128398, LOC100128531, LOC100129027, LOC100129034, LOC100129316, LOC100129361, LOC100129518, LOC100129924, LOC100129931, LOC100130093, LOC100130417, LOC100130700, LOC100130705, LOC100130987, LOC100131047, LOC100131289, LOC100131496, LOC100131564, LOC100131655, LOC100131691,
LOC100132077, LOC100132111, LOC100132215, LOC100132352, LOC100132356, LOC100133286, LOC100133315, LOC100133461, LOC100134368, LOC100190940, LOC100192426, LOC100268168, LOC100270746, LOC100271832, LOC100272217, LOC100287015, LOC100287036, LOC100287042, LOC100287792, LOC100287944, LOC100288069, LOC100288181, LOC100288748, LOC100288842, LOC100288846,
LOC100289230, LOC100289361, LOC100289511, LOC100289656, LOC100289673, LOC100499484, LOC100500773, LOC100505622, LOC100505715, LOC100505716, LOC100505795, LOC100506023, LOC100506071, LOC100506083, LOC100506178, LOC100506207, LOC100506368, LOC100506469, LOC100506474, LOC100506548, LOC100506746, LOC100506801, LOC100506804, LOC100506844, LOC100506895,
LOC100507053, LOC100507156, LOC100507194, LOC100507217, LOC100507250, LOC100507346, LOC100507373, LOC100507377, LOC100507462, LOC100507501, LOC100507557, LOC100507564, LOC100507634, LOC100533997, LOC100630918, LOC100652770, LOC113230, LOC143666, LOC145783, LOC145837, LOC146481, LOC148413, LOC148696, LOC148709, LOC149950,
LOC150776, LOC151174, LOC153684, LOC220729, LOC221122, LOC253573, LOC256880, LOC257396, LOC283332, LOC283710, LOC283731, LOC283856, LOC283914, LOC283922, LOC284023, LOC284080, LOC284395, LOC284578, LOC284837, LOC285889, LOC286059, LOC286083, LOC286114, LOC286359, LOC339803,
LOC339807, LOC340074, LOC344967, LOC374443, LOC388942, LOC389247, LOC389332, LOC389906, LOC399815, LOC400794, LOC400940, LOC401052, LOC440028, LOC440040, LOC440461, LOC440600, LOC440700, LOC441204, LOC441455, LOC442497, LOC554223, LOC63930, LOC641746, LOC642236, LOC642852,
LOC643339, LOC643387, LOC643770, LOC644189, LOC644656, LOC644961, LOC645434, LOC645513, LOC645949, LOC646214, LOC646471, LOC646626, LOC646762, LOC646862, LOC646938, LOC647323, LOC648987, LOC652276, LOC653160, LOC653486, LOC653653, LOC728024, LOC728175, LOC728730, LOC728739,
LOC728752, LOC728819, LOC729506, LOC729603, LOC729911, LOC730102, LOC731424, LOC81691, LOC90834, LOC93432, LOC93622, LOH12CR2, LONP1, LONP2, LONRF1, LONRF2, LOXL2, LOXL3, LOXL4, LPA, LPAL2, LPAR1, LPAR2, LPAR5, LPCAT1,
LPCAT4, LPGAT1, LPIN1, LPIN2, LPXN, LRAT, LRATD1, LRATD2, LRBA, LRCH1, LRCH3, LRCH4, LRFN2, LRFN3, LRFN4, LRFN5, LRG1, LRGUK, LRIF1, LRIG2, LRP11, LRP12, LRP2BP, LRP4, LRP5,
LRP5L, LRP6, LRPAP1, LRPPRC, LRR1, LRRC1, LRRC10B, LRRC20, LRRC23, LRRC24, LRRC25, LRRC26, LRRC28, LRRC3, LRRC30, LRRC32, LRRC36, LRRC37A3, LRRC3B, LRRC3C, LRRC4, LRRC40, LRRC41, LRRC42, LRRC45
